# PMC3411757 F1

Organism: Homo sapiens
Source: Enrichr library PFOCR Pathways 2023
Set type: genes read from a pathway figure of a published paper
Resource: https://pfocr.wikipathways.org/

Genes (20):
- SYK (spleen associated tyrosine kinase)
- OAS1G
- ISG15 (ISG15 ubiquitin like modifier)
- BCL10 (BCL10 immune signaling adaptor)
- RELB (RELB proto-oncogene, NF-kB subunit)
- OAS1 (2'-5'-oligoadenylate synthetase 1)
- STAT1 (signal transducer and activator of transcription 1)
- RAF1 (Raf-1 proto-oncogene, serine/threonine kinase)
- PLCG2 (phospholipase C gamma 2)
- TLR3 (toll like receptor 3)
- CCL17 (C-C motif chemokine ligand 17)
- CD80 (CD80 molecule)
- CARD9 (caspase recruitment domain family member 9)
- CCL20 (C-C motif chemokine ligand 20)
- OAS1A
- SRC (SRC proto-oncogene, non-receptor tyrosine kinase)
- CIITA (class II major histocompatibility complex transactivator)
- RNASEL (ribonuclease L)
- LYN (LYN proto-oncogene, Src family tyrosine kinase)
- CD83 (CD83 molecule)

Study: PMC3411757
